Organism: Sus scrofa
Source: Gene Ontology annotations
Aspect: biological process
Evidence codes: IEA electronic annotation; ISS sequence or structural similarity

Genes annotated directly (1):
- SOD1 (superoxide dismutase 1): involved in, ISS

Genes annotated directly: involved in, IEA (6):
GRIN2A GRIN1 GRIN3A GRIN2B GOT2 TH

Further genes annotated to more specific terms (5):
- ADCY7 (adenylate cyclase 7)
- GLRA2 (glycine receptor alpha 2)
- DBH (dopamine beta-hydroxylase)
- CRHBP (corticotropin releasing hormone binding protein)
- GLRA1 (glycine receptor alpha 1)

GO term: response to ethanol
Any process that results in a change in state or activity of a cell or an organism (in terms of movement, secretion, enzyme production, gene expression, etc.) as a result of an ethanol stimulus.
Identifier: GO:0045471
Parent terms: is a response to alcohol
Child terms with annotated genes: behavioral response to ethanol (2); cellular response to ethanol (3)
